Phenotype: Ankle weakness
Species: Homo sapiens
Database: Human Phenotype Ontology gene annotations
Description: Reduced strength of the muscles that lift or otherwise move the foot at the ankle.
Identifier: HP:0031374
Parent terms: is a Muscle weakness

Genes with this phenotype in their diseases (6):
- MATR3 (matrin 3): Vocal cord and pharyngeal distal myopathy (ORPHA:600, frequent)
- LDB3 (LIM domain binding 3): Late-onset distal myopathy, Markesbery-Griggs type (ORPHA:98912, occasional)
- BSCL2 (BSCL2 lipid droplet biogenesis associated, seipin): Autosomal dominant spastic paraplegia type 17 (ORPHA:100998, occasional)
- PMP22 (peripheral myelin protein 22): Charcot-Marie-Tooth disease type 1E (OMIM:118300, 1/1)
- TTN (titin): Tibial muscular dystrophy (ORPHA:609, frequent)
- MPV17 (mitochondrial inner membrane protein MPV17): mitochondrial DNA depletion syndrome 6 (hepatocerebral type) (OMIM:256810, 2/2)
